Organism: Mus musculus
Source: RegNetwork

Targets (38):
Amotl1, Atp2b1, Barhl2, Bcl9l, Bdkrb2, Camk2g, Celf1, Chd3, Chd4, Chrd, Cnot6l, Dag1, E2f2, Eloa, F2rl1, Fam171a2, Fbxl14, Fut1, Gabarapl1, Gnb1l, Ino80, Lypla2, Med1, Nr2f2, Nr4a1,
Odf2, Phf20l1, Pitpnm1, Rnf4, Rnf5, Sp8, Srf, Taok3, Tbc1d13, Tbl1xr1, Tnpo2, Vamp2, Zfp768

Regulator: mmu-miR-483-3p
